familial erythrocytosis 3
Caenorhabditis elegans, Alliance of Genome Resources disease annotations

A primary polycythemia that has material basis in heterozygous mutation in the EGLN1 gene on chromosome 1q42.

Identifier: DOID:0080338
Synonyms: ECYT3; EGLN1-RELATED CONDITION; GLRA2-RELATED CONDITION
Parent terms: is a autosomal dominant disease; is a primary polycythemia
Evidence codes: IEA electronic annotation

Associated genes (1):
- egl-9 (Hypoxia-inducible factor prolyl hydroxylase): implicated via orthology, IEA based on EGLN1 (Hsa)
